# MP_ABNORMAL_COLON_MORPHOLOGY

Organism: Mus musculus
Source: MSigDB 2026.2.Mm, Mammalian Phenotype Ontology

any structural anomaly of the portion of the large intestine between the cecum and the rectum

Members (133):
Muc2, Slc12a2, Ptgs2, Misp, Ltbp4, Gatm, Raph1, Fem1a, Enpp3, Stx2, Cdx2, Ihh, Rnf20, Apc, Il22, Epcam, Slc44a4, Tmem248, Tcf7l2, Fpr3, Tfr2, Slc9a8, Fam3d, Il2, Kif16b,
Zranb1, Adamdec1, Arhgap17, Ednrb, Wnt5a, Sestd1, Ltb, Slc19a1, Kif26a, Gnai2, Lmna, Tgfb1, Rorc, Gast, Stk11, Map3k8, Nup35, Kcnn4, Klf4, Ndst4, Fgf10, Hr, Aebp2, St6galnac1, Anp32b,
Smad4, Tlx2, Plg, Tmem132a, Dact1, Bcam, Fpr2, Araf, Yipf6, Rasa1, Rela, Fam227b, Gimap5, Prkdc, Edn3, Lypd8, Bdnf, Slc9a3, Lep, Ace2, Ahr, Nfkb1, Cftr, Psmb11, Sall4,
Il25, Fermt1, Gfus, Vdr, Msh2, Gpa33, Slc17a8, Ceacam1, Actg2, Trp53, Mir139, Krt8, Gli3, Nr5a2, Ccl28, Slc26a3, Gdnf, Tmem258, Slc12a5, Cyld, Fndc4, Il2ra, Cplane1, Ppia, Lpo,
Nlrp6, Ripk1, Trim31, Runx3, Tvp23b, Il10, Gpr35, Shh, Cbx2, Mlxipl, Nfil3, Pten, Il19, Atp5if1, Retnlb, Igf2bp1, Mcm2, B3gnt6, Tlr2, Ret, Ttll3, Btbd8, Anxa1, Srpk3, Egfr,
Adamts18, Ush1c, Sox10, Slc29a3, Tnfaip8, Tlr5, Ffar2, E2f4

Exact source: MP:0000495
